GO term: mitochondrial crista junction
Species: Aspergillus nidulans FGSC A4
Database: Gene Ontology annotations
Description: A tubular structure of relatively uniform size that connects a mitochondrial crista to the mitochondrial inner boundary membrane.
Identifier: GO:0044284
Synonyms: crista junction; cristae junction
Parent terms: is a organelle membrane contact site; part of mitochondrial inner membrane
Aspect: cellular component
Evidence codes: IEA electronic annotation

Genes annotated directly (1):
- ANIA_01347 (MICOS complex subunit Mic12 family protein): located in, IEA
